Organism: Caenorhabditis elegans
Source: WormBase anatomy annotations

Genes expressed here (2):
- adt-2 (A disintegrin and metalloproteinase with thrombospondin motifs adt-2;Peptidase M12B domain-containing protein): WBPaper00038069
- argk-1 (arginine kinase): WBPaper00049290

Genes expressed here: enriched, WBPaper00061340 (298):
ZK856.7 nhr-154 rig-4 T23F11.4 par-1 scly-1 C14A4.13 C07A9.5 gcy-22 bah-1 C13G3.1 F49C5.12 ceh-31 dap-1 fbxb-7 T03D8.6 col-150 kvs-2 gfi-2 cutl-3 ndg-4 inx-13 egl-18 Y41D4A.3 acl-11
F13E9.11 ten-1 vab-3 F48G7.4 lit-1 C14H10.2 lin-42 lin-26 elt-6 clec-266 F56C4.1 pac-1 C01G10.15 skat-1 Y110A2AL.4 T01D3.3 igcm-3 blmp-1 T09B9.1 F07C6.4 F56C11.5 unc-129 sym-2 C47F8.1 aqp-2
peb-1 ztf-29 T02G5.14 inx-12 hst-3.1 C17G1.5 pros-1 ceh-30 nsy-4 lpr-3 K12G11.6 ced-6 zig-10 F49F1.7 kel-8 cutl-9 C34C12.6 F13A2.10 T04G9.4 tth-1 uig-1 ceh-8 mec-8 C32B5.6 ifbp-1
Y22D7AL.6 M01H9.5 Y50D7A.10 lat-1 Y52B11A.20 C11H1.7 fbxo-11.2 phlp-2 C07A9.13 fhod-1 txbp-3 Y37A1A.4 clc-5 gpx-5 cdh-3 R05G6.10 egl-26 clc-7 ncx-3 cutl-24 pdi-2 glam-5 mab-31 zig-8 R12C12.5
unc-39 ptr-22 C32B5.18 Y51A2A.16 W04A8.4 lron-11 B0353.1 exc-7 B0228.1 cal-5 fbxc-40 mua-3 Y71A12B.15 magi-1 ugt-50 ral-1 set-20 R05D3.9 ntl-2.2 sox-2 nssp-35 C24H10.3 cpg-20 F59F5.7 C33D9.6
nape-2 hil-7 C48B4.13 cutl-16 nrfl-1 ethe-1 hot-6 clc-2 memo-1 F35D2.3 F59E11.7 T10B10.8 aff-1 gly-6 ver-3 W08A12.3 ptr-15 T23B3.2 msa-1 ZC443.4 flp-15 chtl-1 lir-1 tol-1 sax-3
nhr-11 ptr-9 R11G1.2 Y40A1A.3 skr-21 T04F8.9 prkl-1 wrk-1 Y50E8A.1 magu-3 dlg-1 nlg-1 myrf-1 nrf-6 chdp-1 C33D9.13 fbxb-2 cutl-28 K02E10.6 mex-3 ras-1 ceh-43 dre-1 crb-1 Y43F4A.1
F57F5.3 gln-6 mab-20 F21D5.9 srx-76 gadr-5 C07G1.15 shn-1 dhs-27 hmbx-1 hlh-16 C05B5.4 fbxb-56 F23F1.4 meg-4 par-3 cutl-20 nhr-221 C29E4.15 spig-17 hhat-2 egl-1 R03H10.2 vav-1 idpp-15
hmr-1 cyp-33A1 C06E7.4 atn-1 vab-1 igcm-1 egl-38 F32D1.3 zmp-5 aat-3 spi-1 fbxb-101 Y38H6A.5 nhr-25 C05D9.4 F58H1.5 gtnt-51 Y65A5A.1 mdss-1 lpr-6 fkh-6 hbl-1 mls-2 slt-1 R09A8.5
inx-5 magu-2 C46H3.2 spr-1 cyk-1 cdh-1 fah-1 fkb-7 Y105C5A.1268 spp-24 skpo-3 col-98 nhr-23 F52C9.5 set-15 R07D5.2 F53A2.1 cutl-21 W03G11.4 dep-1 cepr-104.2 bam-2 ZC449.5 Y11D7A.3 lim-7
R11G1.7 ddo-3 mes-1 cpn-1 ugt-59 lin-33 T07A5.1 F21G4.1 B0198.3 Y105E8A.1 nhr-35 clc-8 C09F12.2 aqp-6 coh-1 K08E5.5 cutl-23 kup-1 F34H10.3 hrg-1 cutl-29 T19A6.1 cyp-43A1 F21A3.3 dis-3
B0395.3 C54D10.10 C29F7.3 Y52B11A.12 srlf-31 F59B2.8 let-413 gpx-3 F36A2.10 F53A10.2 C02F12.8 F15B9.11 lgl-1 D1046.16 clp-10 C01G10.4 bed-3 Y51A2D.21 T02E1.8 F48C5.2 sssh-1 dpy-10 ZK512.1

Further genes annotated to more specific terms (184):
aagr-4, abch-1, abcx-1, abu-12, abu-13, acn-1, acs-3, agmo-1, atf-2, atf-8, B0393.5, B0403.5, bus-10, bus-24, C01B10.11, C06G1.1, C07E3.10, C08G9.2, C11H1.5, C11H1.9, C15F1.2, C16B8.2, C18D11.1, C26B9.3, C30G12.4,
C35A11.2, C36B7.5, C49H3.16, C52G5.2, che-14, col-105, col-109, col-111, col-113, col-14, col-154, col-173, col-174, col-177, col-186, col-33, col-34, col-48, col-61, col-68, col-69, col-89, col-97, cpg-22, cpg-23,
cpn-2, cuti-1, cutl-17, cutl-4, cutl-8, daf-6, dbd-14, dbd-15, dbd-5, dbd-7, dbd-8, dbd-9, dex-1, dhs-16, dhs-5, dpy-13, dpy-14, dpy-31, dyf-4, eat-20, elf-1, ets-4, F01D5.6, F10D11.6, F18E9.4,
F32D8.7, F33A8.7, F33D4.6, F36H1.11, F39D8.3, F44E2.4, F46G11.2, F56B3.2, F56D3.1, F57G12.2, F58E6.13, fshr-1, grd-12, grd-16, grd-8, grh-1, grl-1, grl-12, grl-13, grl-17, grl-18, grl-2, grl-29, grl-6, grl-8,
H03E18.1, H10E21.4, hhat-1, hpo-36, itx-1, jud-4, K02G10.15, K03H9.3, let-4, let-653, lev-8, lgc-21, lgc-27, lipl-6, lips-3, lips-7, lips-9, lon-8, lpr-1, lpr-4, lpr-5, ltd-1, M03E7.2, M03F4.6, mab-7,
mam-5, mam-8, mboa-1, mlt-8, mlt-9, mltn-13, nas-13, nas-7, nhr-67, noah-2, oac-46, paqr-3, pdfr-1, pnc-1, pqn-35, ptr-1, ptr-10, ptr-16, ptr-17, ptr-18, ptr-2, ptr-4, pugs-4, qua-1, R02E4.3,
R05G9R.1, R07E5.4, R08A2.5, R102.11, ram-5, sem-2, spp-13, sqt-3, sru-27, suro-1, T06D8.10, T13C2.2, T16G1.2, T17H7.7, T19A5.3, T19B10.2, txdc-12.1, unc-7, W02F12.8, W06A11.1, W09G12.10, wrt-6, Y105E8A.13, Y18H1A.9, Y32G9B.1,
Y45F10D.14, Y46G5A.29, Y48G8AL.12, Y48G8AL.16, Y53F4B.27, Y54F10AM.6, Y71G12B.25, ZK154.1, ZK84.1

Structure: OL socket cell
outer labial socket cell.
Identifier: WBbt:0008419
Parent terms: is a socket cell
Child terms with annotated genes: OLQsoVR (20); OLQsoVL (217); OLQsoDR (19); OLQsoDL (215); OLLsoR (9); OLLsoL (207)
